# ribonucleoprotein granule

Organism: Drosophila melanogaster
Source: FlyBase phenotype annotations (phenotypic class, or the anatomical structure affected)

Genes whose perturbation gives this phenotype (2):
- Atx2 (Ataxin-2): Atx2<X1> (decreased number, somatic clone) PMID:40757879; Atx2<06490> (decreased number, somatic clone) PMID:40757879
- lncRNA:mimi (mimi): lncRNA:mimi<Δ> (adult stage) PMID:36170367
